# replicative lifespan: decreased (part 1 of 3)

Organism: Saccharomyces cerevisiae S288C
Source: Saccharomyces Genome Database phenotype annotations

The number of divisions that a cell undergoes before dying.

Genes whose perturbation gives this phenotype (507):
- AAG1: null, classical genetics, caloric restriction by glucose reduction (0.05%), dietary restriction-induced lifespan extension in 0.05% glucose is decreased relative to wt, althoug PMID:23837470
- AAT1: null, classical genetics, glucose carbon source (0.5%), calorie restriction-mediated lifespan extension is smaller than in wild type PMID:18381895
- AAT2: null, systematic mutation set, short-lived mutants, one standard deviation below the mean, were identified using an HTP sequencing- PMID:33790287
- ACE2: null, systematic mutation set, short-lived mutants, one standard deviation below the mean, were identified using an HTP sequencing- PMID:33790287
- ACL1 (ribosomal protein chaperone ACL1): null, systematic mutation set, short-lived mutants, one standard deviation below the mean, were identified using an HTP sequencing- PMID:33790287
- ACS2: null, classical genetics, rich (YPE) medium containing ethanol as carbon source, 17 generations relative to 55 generations for wild type cells PMID:19618123
- ADA2: null, classical genetics PMID:33831401
- AFG3: null, classical genetics, caloric restriction by glucose reduction (0.05%), dietary restriction-induced lifespan extension is decreased relative to wt PMID:23837470
- AFT1: activation, classical genetics PMID:35858543
- AGA1: null, systematic mutation set, short-lived mutants, one standard deviation below the mean, were identified using an HTP sequencing- PMID:33790287
- AIM44: null, systematic mutation set, short-lived mutants, one standard deviation below the mean, were identified using an HTP sequencing- PMID:33790287
- ALG12: null, classical genetics, caloric restriction by glucose reduction (0.05%), dietary restriction-induced lifespan extension is decreased relative to wt PMID:23837470
- AMD1 (AMP deaminase): null, systematic mutation set, short-lived mutants, one standard deviation below the mean, were identified using an HTP sequencing- PMID:33790287
- APC5: reduction of function, classical genetics PMID:15514051
- APC9: null, classical genetics PMID:15514051
- ARC18: null, systematic mutation set, short-lived mutants, one standard deviation below the mean, were identified using an HTP sequencing- PMID:33790287
- ARF1 (Arf family GTPase ARF1): null, classical genetics, reduced lifespan; cells do not display characteristics of accelerated aging PMID:10921902
- ARO1: null, homozygous diploid, dramatic reduction in median replicative lifespan determined using the Mother Enrichment Program PMID:32493904
- ARP1: null, systematic mutation set, short-lived mutants, one standard deviation below the mean, were identified using an HTP sequencing- PMID:33790287
- ARP4 (Arp4p): conditional, classical genetics, permissive temperature (28°C), significant reduction in the budding lifespan and the post-reproductive lifespan PMID:36078161
- ASC1: null, classical genetics, decreased lifespan relative to the wt control, and an increased failure to enter senescence PMID:41043393
- ASF1: null, classical genetics PMID:20832724
- ASH1: null, systematic mutation set, short-lived mutants, one standard deviation below the mean, were identified using an HTP sequencing- PMID:33790287
- ATG1: null, classical genetics, caloric restriction by glucose reduction (0.05%), dietary restriction-induced lifespan extension is decreased relative to wt PMID:23837470
- ATG15: null, classical genetics, caloric restriction, required for caloric restriction-triggered life-span extension PMID:18690010
- ATG17: null, classical genetics, caloric restriction, required for caloric restriction-triggered life-span extension PMID:18690010; null, classical genetics, rich medium, mean lifespan decreased relative to wildtype PMID:18690010
- ATG8 (ubiquitin-like protein ATG8): null, classical genetics, caloric restriction by glucose reduction (0.05%), dietary restriction-induced lifespan extension is decreased relative to wt PMID:23837470; null, classical genetics, mean RLS of the null mutant is 19.7 generations, and ~18% lower than the wt control PMID:38258560; null, classical genetics, nitrogen starvation, mean RLS of the null mutant is 17.8 generations, compared to 20.2 generations for wt cells after bei PMID:38258560
- ATP1: null, large-scale survey, one of the top 30 short-lived strains lacking a single nuclear-encoded mitochondrial gene; mean RLS  PMID:37086368
- ATP12: null, large-scale survey, one of the top 30 short-lived strains lacking a single nuclear-encoded mitochondrial gene; mean RLS  PMID:37086368
- ATP2: conditional, classical genetics, elevated temperature (37°C), young cells respire like wild type but older cells begin to lose mitochondrial membrane potential an PMID:12242224; null, large-scale survey, one of the top 30 short-lived strains lacking a single nuclear-encoded mitochondrial gene; mean RLS  PMID:37086368
- ATP20: null, systematic mutation set, short-lived mutants, one standard deviation below the mean, were identified using an HTP sequencing- PMID:33790287
- ATP23: null, classical genetics PMID:20934449
- AVT1: null, homozygous diploid, decrease in both median and maximal replicative lifespan PMID:23172144
- BCY1: null, classical genetics, null mutants have reduced viability PMID:8034612
- BEM4: null, classical genetics, caloric restriction by glucose reduction (0.05%), dietary restriction-induced lifespan extension is decreased relative to wt PMID:23837470
- BIL1: null, systematic mutation set, short-lived mutants, one standard deviation below the mean, were identified using an HTP sequencing- PMID:33790287
- BLM10 (proteasome activator BLM10): null, classical genetics, decrease in rate and number of bud scars PMID:33391545
- BMH1: null, systematic mutation set, short-lived mutants, one standard deviation below the mean, were identified using an HTP sequencing- PMID:33790287
- BNA1: null, homozygous diploid, significant decrease in replicative lifespan determined using the Mother Enrichment Program PMID:32493904
- BNA2: null, homozygous diploid, significant decrease in replicative lifespan determined using the Mother Enrichment Program PMID:32493904
- BNA5: null, homozygous diploid, significant decrease in replicative lifespan determined using the Mother Enrichment Program PMID:32493904
- BNA6: null, homozygous diploid, significant decrease in replicative lifespan determined using the Mother Enrichment Program PMID:32493904
- BNA7 (arylformamidase): null, homozygous diploid, significant decrease in replicative lifespan determined using the Mother Enrichment Program PMID:32493904
- BNI1: null, systematic mutation set, short-lived mutants, one standard deviation below the mean, were identified using an HTP sequencing- PMID:33790287
- BNI4 (Bni4p): null, systematic mutation set, short-lived mutants, one standard deviation below the mean, were identified using an HTP sequencing- PMID:33790287
- BOL2: null, large-scale survey, one of the top 30 short-lived strains lacking a single nuclear-encoded mitochondrial gene; mean RLS  PMID:37086368
- BRE1 (E3 ubiquitin-protein ligase BRE1): null, systematic mutation set, short-lived mutants, one standard deviation below the mean, were identified using an HTP sequencing- PMID:33790287
- BRE2: null, systematic mutation set, short-lived mutants, one standard deviation below the mean, were identified using an HTP sequencing- PMID:33790287
- BRE5: null, systematic mutation set, short-lived mutants, one standard deviation below the mean, were identified using an HTP sequencing- PMID:33790287
- BRP1: null, systematic mutation set, short-lived mutants, one standard deviation below the mean, were identified using an HTP sequencing- PMID:33790287
- BTS1: null, systematic mutation set, short-lived mutants, one standard deviation below the mean, were identified using an HTP sequencing- PMID:33790287
- CAC2: null, systematic mutation set, short-lived mutants, one standard deviation below the mean, were identified using an HTP sequencing- PMID:33790287
- CAJ1 (Caj1p): null, systematic mutation set, short-lived mutants, one standard deviation below the mean, were identified using an HTP sequencing- PMID:33790287
- CAR2: null, classical genetics, markedly shortened lifespan relative to wt PMID:31646149
- CCR4: null, systematic mutation set, short-lived mutants, one standard deviation below the mean, were identified using an HTP sequencing- PMID:33790287
- CDC26: null, classical genetics PMID:15514051
- CHL1: null, classical genetics, ~ 1/3 reduction compared to wild type PMID:16182251
- CHO2: null, systematic mutation set, short-lived mutants, one standard deviation below the mean, were identified using an HTP sequencing- PMID:33790287
- CHP1: null, systematic mutation set, short-lived mutants, one standard deviation below the mean, were identified using an HTP sequencing- PMID:33790287
- CHS3: null, classical genetics PMID:29189912
- CHS6: null, systematic mutation set, short-lived mutants, one standard deviation below the mean, were identified using an HTP sequencing- PMID:33790287
- CKB2: null, systematic mutation set, short-lived mutants, one standard deviation below the mean, were identified using an HTP sequencing- PMID:33790287
- CLA4: null, systematic mutation set, short-lived mutants, one standard deviation below the mean, were identified using an HTP sequencing- PMID:33790287
- CLB5: null, systematic mutation set, short-lived mutants, one standard deviation below the mean, were identified using an HTP sequencing- PMID:33790287
- CLG1: null, classical genetics, high phosphate (11mM), moderately short lived under high Pi conditions; significantly shorter in pho80 double null PMID:31797348
- CMP2: overexpression, classical genetics PMID:21712379
- CNB1: null, classical genetics PMID:21712379
- CNL1: null, systematic mutation set, short-lived mutants, one standard deviation below the mean, were identified using an HTP sequencing- PMID:33790287
- COQ4 (ubiquinone biosynthesis protein COQ4): null, large-scale survey, one of the top 30 short-lived strains lacking a single nuclear-encoded mitochondrial gene; mean RLS  PMID:37086368
- COQ9: null, large-scale survey, one of the top 30 short-lived strains lacking a single nuclear-encoded mitochondrial gene; mean RLS  PMID:37086368
- CQD2: null, large-scale survey, one of the top 30 short-lived strains lacking a single nuclear-encoded mitochondrial gene; mean RLS  PMID:37086368
- CSF1: null, systematic mutation set, short-lived mutants, one standard deviation below the mean, were identified using an HTP sequencing- PMID:33790287
- CSM3: null, systematic mutation set, short-lived mutants, one standard deviation below the mean, were identified using an HTP sequencing- PMID:33790287
- CST26: null, classical genetics PMID:20934449
- CTF4 (chromatin-binding protein CTF4): null, classical genetics PMID:12024027
- CTF8: null, systematic mutation set, short-lived mutants, one standard deviation below the mean, were identified using an HTP sequencing- PMID:33790287
- CTS1: null, classical genetics PMID:29189912
- CUE1: null, systematic mutation set, short-lived mutants, one standard deviation below the mean, were identified using an HTP sequencing- PMID:33790287
- CWP1: null, classical genetics, significant reduction in both the average number of doublings and the maximum replicative lifespan r PMID:39907841
- CYK3: null, systematic mutation set, short-lived mutants, one standard deviation below the mean, were identified using an HTP sequencing- PMID:33790287
- CYR1: overexpression, classical genetics, large percentage of cells unable to divide, are presumed dead and did not contribute to the survival PMID:8034612
- CYS4: null, systematic mutation set, short-lived mutants, one standard deviation below the mean, were identified using an HTP sequencing- PMID:33790287
- DAT1: null, systematic mutation set, short-lived mutants, one standard deviation below the mean, were identified using an HTP sequencing- PMID:33790287
- DBP3 (RNA-dependent ATPase DBP3): null, classical genetics, caloric restriction by glucose reduction (0.05%), dietary restriction-induced lifespan extension is decreased relative to wt PMID:23837470
- DEG1: unspecified, classical genetics PMID:10230397
- DFG10: null, systematic mutation set, short-lived mutants, one standard deviation below the mean, were identified using an HTP sequencing- PMID:33790287
- DFG16: null, systematic mutation set, short-lived mutants, one standard deviation below the mean, were identified using an HTP sequencing- PMID:33790287
- DHH1: null, systematic mutation set, short-lived mutants, one standard deviation below the mean, were identified using an HTP sequencing- PMID:33790287; null, classical genetics, replicative lifespan is shortened by ~27% relative to wt; average lifepspan is reduced from 24.4 to  PMID:24358479
- DJP1: null, systematic mutation set, short-lived mutants, one standard deviation below the mean, were identified using an HTP sequencing- PMID:33790287
- DLT1: null, classical genetics, caloric restriction by glucose reduction (0.05%), dietary restriction-induced lifespan extension is decreased relative to wt PMID:23837470
- DNA2: conditional, classical genetics, permissive temperature (23°C), age-related increase in sterility PMID:12024027; reduction of function, classical genetics, age-dependent hyperrecombination at the rDNA locus PMID:12024027; reduction of function, classical genetics, age-dependent increase in mother cell size, nucleolar enlargement and fragmentation; similar results PMID:12024027
- DOA4: null, systematic mutation set, short-lived mutants, one standard deviation below the mean, were identified using an HTP sequencing- PMID:33790287
- DOC1: null, classical genetics PMID:15514051
- DPB4: null, systematic mutation set, short-lived mutants, one standard deviation below the mean, were identified using an HTP sequencing- PMID:33790287
- DPH1: null, systematic mutation set, short-lived mutants, one standard deviation below the mean, were identified using an HTP sequencing- PMID:33790287
- DPH2: null, systematic mutation set, short-lived mutants, one standard deviation below the mean, were identified using an HTP sequencing- PMID:33790287
- DPH5: null, systematic mutation set, short-lived mutants, one standard deviation below the mean, were identified using an HTP sequencing- PMID:33790287
- DRS2: null, systematic mutation set, short-lived mutants, one standard deviation below the mean, were identified using an HTP sequencing- PMID:33790287
- DUN1: null, systematic mutation set, short-lived mutants, one standard deviation below the mean, were identified using an HTP sequencing- PMID:33790287
- EAF1: null, systematic mutation set, short-lived mutants, one standard deviation below the mean, were identified using an HTP sequencing- PMID:33790287
- EAF7: null, systematic mutation set, short-lived mutants, one standard deviation below the mean, were identified using an HTP sequencing- PMID:33790287
- ECM29: null, systematic mutation set, short-lived mutants, one standard deviation below the mean, were identified using an HTP sequencing- PMID:33790287
- EDC3: reduction of function, classical genetics, decreased lifespan relative to the wt control, and an increased failure to enter senescence; effect  PMID:41043393
- EFM4 (Efm4p): null, systematic mutation set, short-lived mutants, one standard deviation below the mean, were identified using an HTP sequencing- PMID:33790287
- ELO3: null, classical genetics, caloric restriction, required for caloric restriction-triggered life-span extension PMID:18690010
- ELP3: null, systematic mutation set, short-lived mutants, one standard deviation below the mean, were identified using an HTP sequencing- PMID:33790287
- ELP4: null, systematic mutation set, short-lived mutants, one standard deviation below the mean, were identified using an HTP sequencing- PMID:33790287
- ELP6 (Elongator subunit ELP6): null, systematic mutation set, short-lived mutants, one standard deviation below the mean, were identified using an HTP sequencing- PMID:33790287
- ENT4: null, systematic mutation set, short-lived mutants, one standard deviation below the mean, were identified using an HTP sequencing- PMID:33790287
- ERG2 (C-8 sterol isomerase ERG2): null, classical genetics, caloric restriction, cells from petite colonies do not display a life-span extension due to caloric restriction, as obser PMID:18690010; null, classical genetics, rich medium, mean lifespan of cells from petite colonies decreased relative to wildtype PMID:18690010; null, classical genetics, markedly shorter replicative lifespan (median 17.0 days) relative to wt (median 22.0 days) PMID:38388781
- ERG5: null, classical genetics, caloric restriction, required for caloric restriction-triggered life-span extension PMID:18690010
- ERG6: null, classical genetics, caloric restriction, required for caloric restriction-triggered life-span extension PMID:18690010; null, classical genetics, caloric restriction by glucose reduction (0.05%), dietary restriction-induced lifespan extension is decreased relative to wt PMID:23837470
- ESC2 (Esc2p): null, classical genetics, mean replicative lifespan reduced from 19.0 to 9.8 generations in the mutant PMID:18757937
- EST2: null, systematic mutation set, short-lived mutants, one standard deviation below the mean, were identified using an HTP sequencing- PMID:33790287
- EST3: null, systematic mutation set, short-lived mutants, one standard deviation below the mean, were identified using an HTP sequencing- PMID:33790287
- EUG1: null, classical genetics PMID:20934449
- FAT1: null, systematic mutation set, short-lived mutants, one standard deviation below the mean, were identified using an HTP sequencing- PMID:33790287
- FHL1: null, heterozygous diploid, lifespan considerably short relative to wt PMID:26022127
- FIG4: null, classical genetics PMID:20934449
- FKS1: null, systematic mutation set, short-lived mutants, one standard deviation below the mean, were identified using an HTP sequencing- PMID:33790287
- FLO8: null, systematic mutation set, short-lived mutants, one standard deviation below the mean, were identified using an HTP sequencing- PMID:33790287
- FMP16: null, large-scale survey, one of the top 30 short-lived strains lacking a single nuclear-encoded mitochondrial gene; mean RLS  PMID:37086368
- FPS1: null, systematic mutation set, short-lived mutants, one standard deviation below the mean, were identified using an HTP sequencing- PMID:33790287
- FPY1: null, systematic mutation set, short-lived mutants, one standard deviation below the mean, were identified using an HTP sequencing- PMID:33790287
- FTR1: null, systematic mutation set, short-lived mutants, one standard deviation below the mean, were identified using an HTP sequencing- PMID:33790287
- FUN26: null, systematic mutation set, short-lived mutants, one standard deviation below the mean, were identified using an HTP sequencing- PMID:33790287
- FUS3: null, systematic mutation set, short-lived mutants, one standard deviation below the mean, were identified using an HTP sequencing- PMID:33790287
- FYV10: null, systematic mutation set, short-lived mutants, one standard deviation below the mean, were identified using an HTP sequencing- PMID:33790287
- FYV5: null, systematic mutation set, short-lived mutants, one standard deviation below the mean, were identified using an HTP sequencing- PMID:33790287
- GAD1: null, classical genetics, caloric restriction by glucose reduction (0.05%), dietary restriction-induced lifespan extension is decreased relative to wt PMID:23837470
- GAS1: null, classical genetics PMID:31275960; null, classical genetics, significant reduction in both the average number of doublings and the maximum replicative lifespan r PMID:39907841
- GCN5: null, classical genetics, glucose-containing media (0.5%), caloric restriction-mediated lifespan extension present in wt cells is absent in the null mutant PMID:32157780
- GCR2 (Gcr2p): null, systematic mutation set, short-lived mutants, one standard deviation below the mean, were identified using an HTP sequencing- PMID:33790287
- GEP4: null, systematic mutation set, short-lived mutants, one standard deviation below the mean, were identified using an HTP sequencing- PMID:33790287; null, large-scale survey, one of the top 30 short-lived strains lacking a single nuclear-encoded mitochondrial gene; mean RLS  PMID:37086368
- GGC1: null, systematic mutation set, short-lived mutants, one standard deviation below the mean, were identified using an HTP sequencing- PMID:33790287
- GIM4: null, systematic mutation set, short-lived mutants, one standard deviation below the mean, were identified using an HTP sequencing- PMID:33790287
- GIM5: null, systematic mutation set, short-lived mutants, one standard deviation below the mean, were identified using an HTP sequencing- PMID:33790287
- GLO3: null, systematic mutation set, short-lived mutants, one standard deviation below the mean, were identified using an HTP sequencing- PMID:33790287
- GLR1: null, systematic mutation set, short-lived mutants, one standard deviation below the mean, were identified using an HTP sequencing- PMID:33790287
- GPA2: null, systematic mutation set, short-lived mutants, one standard deviation below the mean, were identified using an HTP sequencing- PMID:33790287
- GRX5 (monothiol glutaredoxin GRX5): null, classical genetics PMID:20021387
- GTR1: overexpression, classical genetics, reduction in RLS relative to wt; counteracts the lifespan extending ability of corylin, a flavinoid  PMID:35264584
- GUT2: null, classical genetics, glucose carbon source (0.5%), calorie restriction-mediated lifespan extension is smaller than in wild type PMID:18381895
- HAC1: null, systematic mutation set, short-lived mutants, one standard deviation below the mean, were identified using an HTP sequencing- PMID:33790287
- HAP4: null, classical genetics, 2% glucose without nonessential amino acids PMID:20178842; null, classical genetics, low glucose (0.1%) PMID:20178842; null, classical genetics, replicative lifespan is reduced compared to wt cells; treatment with 200 μM heme rescues the shorten PMID:38809391
- HCM1: null, classical genetics PMID:24835838; null, systematic mutation set, short-lived mutants, one standard deviation below the mean, were identified using an HTP sequencing- PMID:33790287
- HES1: overexpression, classical genetics PMID:22622083
- HIR2: null, systematic mutation set, short-lived mutants, one standard deviation below the mean, were identified using an HTP sequencing- PMID:33790287
- HMF1: null, systematic mutation set, short-lived mutants, one standard deviation below the mean, were identified using an HTP sequencing- PMID:33790287
- HMX1 (Hmx1p): overexpression, classical genetics, replicative lifespan is reduced by 16.4% compared to wt cells; treatment with 200 μM heme rescues th PMID:38809391
- HOR7: null, classical genetics, caloric restriction by glucose reduction (0.05%), dietary restriction-induced lifespan extension is decreased relative to wt PMID:23837470
- HSP104: null, classical genetics, ~33 generations for null compared to ~55 for wild-type PMID:17908928; null, classical genetics, caloric restriction by glucose reduction (0.05%), dietary restriction-induced lifespan extension is decreased relative to wt PMID:23837470
- HSP12: null, classical genetics, caloric restriction by glucose reduction (0.5%), dietary restriction-induced lifespan extension is abolished PMID:22848679
- HXK2: null, classical genetics, caloric restriction by glucose reduction (0.05%), dietary restriction-induced lifespan extension is decreased relative to wt PMID:23837470
- IDH2: null, systematic mutation set, short-lived mutants, one standard deviation below the mean, were identified using an HTP sequencing- PMID:33790287
- ILM1: null, systematic mutation set, short-lived mutants, one standard deviation below the mean, were identified using an HTP sequencing- PMID:33790287
- IML2: null, large-scale survey, one of the top 30 short-lived strains lacking a single nuclear-encoded mitochondrial gene; mean RLS  PMID:37086368
- INP1: null, classical genetics PMID:29361529
- INP52: null, classical genetics PMID:20934449
- IRC15 (Irc15p): null, systematic mutation set, short-lived mutants, one standard deviation below the mean, were identified using an HTP sequencing- PMID:33790287
- IRC25: null, systematic mutation set, short-lived mutants, one standard deviation below the mean, were identified using an HTP sequencing- PMID:33790287
- IRE1: null, classical genetics, caloric restriction by glucose reduction (0.05%), dietary restriction-induced lifespan extension is decreased relative to wt PMID:23837470; null, systematic mutation set, short-lived mutants, one standard deviation below the mean, were identified using an HTP sequencing- PMID:33790287
- ISC1: null, systematic mutation set, short-lived mutants, one standard deviation below the mean, were identified using an HTP sequencing- PMID:33790287; null, large-scale survey, one of the top 30 short-lived strains lacking a single nuclear-encoded mitochondrial gene; mean RLS  PMID:37086368
- IST3: null, systematic mutation set, short-lived mutants, one standard deviation below the mean, were identified using an HTP sequencing- PMID:33790287
- JJJ3: null, systematic mutation set, short-lived mutants, one standard deviation below the mean, were identified using an HTP sequencing- PMID:33790287
- JNM1: null, systematic mutation set, short-lived mutants, one standard deviation below the mean, were identified using an HTP sequencing- PMID:33790287
- KAP123: null, systematic mutation set, short-lived mutants, one standard deviation below the mean, were identified using an HTP sequencing- PMID:33790287
- KIN3: null, systematic mutation set, short-lived mutants, one standard deviation below the mean, were identified using an HTP sequencing- PMID:33790287
- KSP1: null, classical genetics, mean replicative lifespan decreased 21% relative to wild-type PMID:28347693
- KTI12: null, systematic mutation set, short-lived mutants, one standard deviation below the mean, were identified using an HTP sequencing- PMID:33790287
- LAG2: null, classical genetics, 50% decrease in mean and maximum lifespan relative to wild type cells PMID:8760941

Child terms with annotated genes: replicative lifespan: decreased (Rotundic acid) (1); replicative lifespan: decreased (celastrol) (1); replicative lifespan: decreased (withaferin A) (1); replicative lifespan: decreased ((-)-epigallocatechin 3-gallate) (2); replicative lifespan: decreased (glucose) (1); replicative lifespan: decreased (nolinospiroside F) (4); replicative lifespan: decreased (glycerol) (2); replicative lifespan: decreased (curcumin) (2)
